# cellular bud tip

Organism: Saccharomyces cerevisiae S288C
Source: Gene Ontology annotations
Aspect: cellular component
Evidence codes: EXP inferred from experiment; HDA high-throughput direct assay; IBA biological aspect of ancestor; IDA direct assay; IEA electronic annotation; IMP mutant phenotype; NAS non-traceable author statement; TAS traceable author statement

The end of a cellular bud distal to the site of attachment to the mother cell.

Genes annotated directly (101):
- AIM44 (Aim44p): located in, HDA PMID:22842922
- PAL1 (Pal1p): located in, HDA PMID:22842922
- CMD1 (calmodulin): located in, IDA PMID:1639847
- SRL1 (Srl1p): located in, IDA PMID:13679573
- MKK2 (putative mitogen-activated protein kinase kinase MKK2): located in, IDA PMID:12361575; IEA
- ZDS2 (Zds2p): located in, IDA PMID:20980617
- SCS2 (phosphatidylinositol-binding protein SCS2): located in, IDA PMID:17984322
- ARF3 (Arf family GTPase ARF3): located in, IDA PMID:17786213
- BUD9 (Bud9p): located in, EXP PMID:11514631; EXP PMID:15356260; EXP PMID:20678480; EXP PMID:21625000; 1 more
- EXO84 (exocyst subunit EXO84): located in, IDA PMID:10438536
- SHE2 (She2p): located in, IDA PMID:11032818
- RAX2 (Rax2p): located in, EXP PMID:11110666; NAS PMID:20678480; IEA
- SPH1 (Sph1p): is active in, IBA | located in, IDA PMID:15282802; IDA PMID:9214378; IDA PMID:9443897; IEA
- TOS2 (Tos2p): located in, IDA PMID:11489916; IDA PMID:15282802
- GIC1 (Gic1p): located in, HDA PMID:22842922; IDA PMID:9367979; IDA PMID:9367980; IEA
- DMA2 (ubiquitin-conjugating protein DMA2): located in, IMP PMID:23442799
- RGD2 (GTPase-activating protein RGD2): located in, HDA PMID:22842922
- DBP5 (ATP-dependent RNA helicase DBP5): located in, IDA PMID:19198597
- SEC6 (SNARE-binding exocyst subunit SEC6): located in, IDA PMID:19073882
- KEL2 (Kel2p): located in, NAS PMID:24828508; IDA PMID:9786949
- SHE3 (She3p): located in, IDA PMID:11032818
- KEL1 (Kel1p): located in, NAS PMID:24828508; IDA PMID:9786949
- SVL3 (Svl3p): located in, HDA PMID:22842922; IDA PMID:32491201; IEA
- MYO4 (myosin 4): located in, IDA PMID:20439999; IEA
- MLC1 (Mlc1p): located in, EXP PMID:10873803; EXP PMID:11082046; IDA PMID:15210731; IEA
- BEM3 (GTPase-activating protein BEM3): located in, IDA PMID:17914457
- PEA2 (Pea2p): located in, IDA PMID:8909546
- KIN2 (serine/threonine protein kinase KIN2): located in, IDA PMID:27096577
- CBK1 (serine/threonine protein kinase CBK1): located in, IDA PMID:10970846; IDA PMID:11747810; HDA PMID:22842922
- SYP1 (Syp1p): located in, IDA PMID:11014808
- CIS3 (Cis3p): located in, IDA PMID:10438739
- YEL1 (Arf family guanine nucleotide exchange factor YEL1): located in, IDA PMID:17786213; IEA
- BUD14 (protein phosphatase regulator BUD14): located in, IDA PMID:11452010; NAS PMID:24828508
- ZDS1 (Zds1p): located in, IDA PMID:8816439
- SMY1 (Smy1p): located in, IDA PMID:8188749; IDA PMID:9472039
- CDC24 (Rho family guanine nucleotide exchange factor CDC24): located in, IDA PMID:10655592
- MSB4 (Rab GTPase-activating protein MSB4): located in, IDA PMID:10679030; IEA
- EDE1 (Ede1p): located in, IDA PMID:11452010
- SEC5 (exocyst subunit SEC5): located in, IDA PMID:11595741; IDA PMID:17717527
- RDI1 (Rdi1p): located in, IDA PMID:15108020
- GIC2 (Gic2p): located in, IDA PMID:9367980; IEA
- RHO1 (Rho family GTPase RHO1): located in, IDA PMID:8195291
- GYL1 (Gyl1p): located in, IDA PMID:15331637; HDA PMID:22842922
- EXO70 (GTP-Rho binding exocyst subunit EXO70): located in, IDA PMID:10207081; IDA PMID:17717527; IDA PMID:18946089; HDA PMID:22842922
- BEM1 (phosphatidylinositol-3-phosphate-binding protein BEM1): located in, IDA PMID:11927541
- PXL1 (Pxl1p): located in, IDA PMID:14767053; IDA PMID:15282802; HDA PMID:22842922
- SEC8 (exocyst subunit SEC8): located in, IDA PMID:12960429; IDA PMID:17717527; HDA PMID:22842922; IDA PMID:7615633; 1 more
- CAP1 (Cap1p): located in, IDA PMID:1315784; HDA PMID:22842922
- PCL2 (cyclin PCL2): located in, IDA PMID:14688790
- CAP2 (F-actin-capping protein subunit beta): located in, IDA PMID:1315784; HDA PMID:22842922; IEA
- SEC2 (guanine nucleotide exchange factor SEC2): located in, IDA PMID:20493815; IEA
- SEC15 (Rab GTPase-binding exocyst subunit SEC15): located in, IDA PMID:16478783
- MSB3 (Rab GTPase-activating protein MSB3): located in, IDA PMID:10679030; HDA PMID:22842922; IEA
- CDC55 (protein phosphatase 2A regulatory subunit CDC55): located in, IDA PMID:12388751
- BNI1 (formin BNI1): is active in, IMP PMID:16166638 | located in, IDA PMID:11154270; IDA PMID:41065574; IEA
- MOB2 (Mob2p): located in, IDA PMID:11747810
- HRR25 (serine/threonine protein kinase HRR25): located in, IDA PMID:14597664; IDA PMID:17461799
- AVL9 (Avl9p): located in, HDA PMID:22842922
- RGD3 (Rgd3p): located in, HDA PMID:22842922; EXP PMID:32941095; IEA
- YPT11 (Rab family GTPase YPT11): located in, IDA PMID:12391144; IDA PMID:23427260; IEA
- TPD3 (protein phosphatase 2A structural subunit TPD3): located in, IDA PMID:12388751
- MKK1 (mitogen-activated protein kinase kinase MKK1): located in, IDA PMID:12361575; IDA PMID:23924898; IEA
- PAM1 (Pam1p): located in, IDA PMID:32491201; IEA
- DSF2 (Dsf2p): located in, HDA PMID:22842922
- ENT1 (epsin): located in, HDA PMID:22842922
- PBS2 (mitogen-activated protein kinase kinase PBS2): located in, IDA PMID:10980703
- CWH43 (Cwh43p): located in, IDA PMID:11427965
- RSP5 (NEDD4 family E3 ubiquitin-protein ligase): located in, IDA PMID:14608372
- MSB1 (Msb1p): located in, TAS PMID:10679030; HDA PMID:22842922
- RVS167 (amphiphysin): located in, IDA PMID:32015451
- MYO2 (myosin 2): located in, IDA PMID:8188749; IEA
- MSO1 (Mso1p): located in, IDA PMID:16030256; HDA PMID:22842922
- KAP104 (Kap104p): located in, IDA PMID:19198597
- SPA2 (Spa2p): is active in, IMP PMID:16166638; IBA | located in, IDA PMID:12361575; IDA PMID:2647769; IEA
- YOP1 (Yop1p): located in, HDA PMID:22842922
- SEC1 (Sec1p): located in, IDA PMID:10427089; IDA PMID:11038189
- GSR1 (Gsr1p): located in, HDA (existence overlaps mitotic G1 phase) PMID:38452761
- BIL1 (Bil1p): located in, IDA PMID:23671312
- BUD6 (formin-mediated actin nucleation enhancer): located in, IDA PMID:11071900; IDA PMID:23671312; IDA PMID:41065574; IDA PMID:9247651; 1 more
- SSK2 (mitogen-activated protein kinase kinase kinase SSK2): located in, IDA PMID:12857882
- PEF1 (Pef1p): located in, EXP PMID:17640275; IEA
- SKG1 (Skg1p): located in, IDA PMID:15645486
- BEM2 (GTPase-activating protein BEM2): located in, IDA PMID:17914457
- GYP5 (GTPase-activating protein GYP5): located in, IDA PMID:15331637; HDA PMID:22842922; IDA PMID:32015451
- FKS1 (1,3-beta-D-glucan synthase): located in, IDA PMID:11856368; IDA PMID:8602515
- SLT2 (mitogen-activated serine/threonine-protein kinase SLT2): located in, IDA PMID:12361575; IDA PMID:23924898
- SEC3 (GTP-Rho binding exocyst subunit SEC3): located in, IDA PMID:11595741; IDA PMID:17717527; HDA PMID:22842922; IDA PMID:9491896; 1 more
- CCW12 (Ccw12p): located in, IDA PMID:21320323
- BSP1 (Bsp1p): located in, IDA PMID:12606027
- BUD8 (Bud8p): located in, IDA PMID:11514631; EXP PMID:15356260; EXP PMID:20678480; EXP PMID:21625000; 1 more
- AIP5 (Aip5p): is active in, IDA (existence overlaps budding cell apical bud growth) PMID:31362951 | located in, IDA PMID:31699995; IDA PMID:41065574; IEA
- SKG6 (Skg6p): located in, IDA PMID:11489916; IDA PMID:16314687
- LRG1 (GTPase-activating protein LRG1): located in, IDA PMID:11447600
- NUM1 (Num1p): is active in, IBA | located in, IDA PMID:11121446; IEA
- CDC42 (Rho family GTPase CDC42): located in, IDA PMID:12455994; IDA PMID:8167411
- PRM6 (pheromone-regulated K(+) transporter PRM6): located in, IDA PMID:23204190; IEA
- SAC6 (fimbrin): located in, HDA PMID:22842922
- RAX1 (Rax1p): located in, EXP PMID:15356260; IEA
- ROM2 (Rho family guanine nucleotide exchange factor ROM2): located in, IDA PMID:9348527
- CHS7 (Chs7p): located in, HDA PMID:22842922
- SKG3 (Skg3p): located in, HDA PMID:22842922

Genes annotated directly: located in, IEA (4):
- PUF6 (Puf6p)
- SLA2 (Sla2p)
- MMR1 (Mmr1p)
- ZRG8 (Zrg8p)

Complexes and other annotated entities (3):
- CBK1-MOB2 kinase complex: located in, IDA PMID:11747810
- Kelch-containing Formin Regulatory Complex: located in, NAS PMID:24828508
- Polarisome: located in, IDA PMID:16166638

Identifier: GO:0005934
Parent terms: is a site of polarized growth; part of cellular bud
